# PHENYLMERCURIC ACETATE

Organism: Homo sapiens
Source: Harmonizome dataset DGIdb Drug Targets 2026
Set type: drug
Association: protein-drug associations by data aggregation and curation
Measurement: association by data aggregation

Genes (20):
- HBB (hemoglobin subunit beta)
- TDP1 (tyrosyl-DNA phosphodiesterase 1)
- ALOX15B (arachidonate 15-lipoxygenase type B)
- RORC (RAR related orphan receptor C)
- PPARD (peroxisome proliferator activated receptor delta)
- HTT (huntingtin)
- ALOX15 (arachidonate 15-lipoxygenase)
- NR3C1 (nuclear receptor subfamily 3 group C member 1)
- MAPK1 (mitogen-activated protein kinase 1)
- USP1 (ubiquitin specific peptidase 1)
- HPGD (15-hydroxyprostaglandin dehydrogenase)
- ESR1 (estrogen receptor 1)
- KDM4E (lysine demethylase 4E)
- KCNH2 (potassium voltage-gated channel subfamily H member 2)
- ALDH1A1 (aldehyde dehydrogenase 1 family member A1)
- HSD17B10 (hydroxysteroid 17-beta dehydrogenase 10)
- TP53 (tumor protein p53)
- VDR (vitamin D receptor)
- NFE2L2 (NFE2 like bZIP transcription factor 2)
- AR (androgen receptor)

Link: https://dgidb.org/results?searchType=drug&searchTerms=PHENYLMERCURIC ACETATE
